Organism: Homo sapiens
Source: miEAA, GO Annotations indirect mature

microRNAs (146):
- hsa-let-7b-5p
- hsa-miR-1-5p
- hsa-miR-106a-5p
- hsa-miR-106b-5p
- hsa-miR-122-5p
- hsa-miR-124-3p
- hsa-miR-1247-3p
- hsa-miR-1277-5p
- hsa-miR-1279
- hsa-miR-128-3p
- hsa-miR-1281
- hsa-miR-1284
- hsa-miR-129-5p
- hsa-miR-1297
- hsa-miR-1343-3p
- hsa-miR-140-3p
- hsa-miR-142-3p
- hsa-miR-148b-3p
- hsa-miR-150-5p
- hsa-miR-155-5p
- hsa-miR-17-5p
- hsa-miR-181a-5p
- hsa-miR-186-3p
- hsa-miR-190a-3p
- hsa-miR-192-5p
- hsa-miR-1976
- hsa-miR-19a-3p
- hsa-miR-19b-3p
- hsa-miR-20a-5p
- hsa-miR-20b-5p
- hsa-miR-215-5p
- hsa-miR-216a-3p
- hsa-miR-218-5p
- hsa-miR-223-5p
- hsa-miR-23a-5p
- hsa-miR-23b-5p
- hsa-miR-25-3p
- hsa-miR-26a-5p
- hsa-miR-26b-5p
- hsa-miR-27a-3p
- hsa-miR-302a-3p
- hsa-miR-302b-3p
- hsa-miR-302c-3p
- hsa-miR-302d-3p
- hsa-miR-302e
- hsa-miR-30a-5p
- hsa-miR-3138
- hsa-miR-3157-5p
- hsa-miR-3163
- hsa-miR-32-5p
- hsa-miR-320a-3p
- hsa-miR-329-3p
- hsa-miR-335-5p
- hsa-miR-340-5p
- hsa-miR-3619-3p
- hsa-miR-362-3p
- hsa-miR-363-3p
- hsa-miR-367-3p
- hsa-miR-3680-3p
- hsa-miR-3681-3p
- hsa-miR-372-3p
- hsa-miR-373-3p
- hsa-miR-3913-3p
- hsa-miR-3941
- hsa-miR-410-3p
- hsa-miR-4279
- hsa-miR-4282
- hsa-miR-4465
- hsa-miR-448
- hsa-miR-450b-5p
- hsa-miR-4640-3p
- hsa-miR-4643
- hsa-miR-4691-3p
- hsa-miR-4714-3p
- hsa-miR-4722-3p
- hsa-miR-4731-3p
- hsa-miR-4731-5p
- hsa-miR-4776-5p
- hsa-miR-4786-5p
- hsa-miR-4789-3p
- hsa-miR-4789-5p
- hsa-miR-4800-5p
- hsa-miR-4801
- hsa-miR-484
- hsa-miR-489-3p
- hsa-miR-498-5p
- hsa-miR-500a-3p
- hsa-miR-5011-5p
- hsa-miR-505-5p
- hsa-miR-507
- hsa-miR-5089-5p
- hsa-miR-512-3p
- hsa-miR-5193
- hsa-miR-519d-3p
- hsa-miR-520a-3p
- hsa-miR-520b-3p
- hsa-miR-520c-3p
- hsa-miR-520d-3p
- hsa-miR-520e-3p
- hsa-miR-520g-3p
- hsa-miR-520h
- hsa-miR-526b-3p
- hsa-miR-548az-5p
- hsa-miR-548e-5p
- hsa-miR-548t-5p
- hsa-miR-557
- hsa-miR-5571-5p
- hsa-miR-5589-3p
- hsa-miR-5589-5p
- hsa-miR-5683
- hsa-miR-5697
- hsa-miR-574-5p
- hsa-miR-587
- hsa-miR-595
- hsa-miR-603
- hsa-miR-615-3p
- hsa-miR-619-5p
- hsa-miR-6504-3p
- hsa-miR-6506-5p
- hsa-miR-660-3p
- hsa-miR-6727-3p
- hsa-miR-6736-3p
- hsa-miR-6742-3p
- hsa-miR-6747-3p
- hsa-miR-6772-3p
- hsa-miR-6778-3p
- hsa-miR-6783-3p
- hsa-miR-6787-3p
- hsa-miR-6791-3p
- hsa-miR-6819-3p
- hsa-miR-6826-5p
- hsa-miR-6829-3p
- hsa-miR-6835-3p
- hsa-miR-6852-5p
- hsa-miR-6867-5p
- hsa-miR-6874-5p
- hsa-miR-6877-3p
- hsa-miR-7106-3p
- hsa-miR-7114-5p
- hsa-miR-767-5p
- hsa-miR-7974
- hsa-miR-8485
- hsa-miR-92a-3p
- hsa-miR-92b-3p
- hsa-miR-93-5p
- hsa-miR-939-3p

microRNA set: L-cystine transport (GO:0015811)
